Organism: Homo sapiens
Source: ChEA3 tissue library, breast
Content: genes co-expressed with the factor in samples of this tissue

Co-expressed genes (300):
ZNF680, ATAD2B, SPICE1, MED13, RALGAPA1, SP3, MAP3K2, SPOPL, ZMYM2, ZNF845, ZNF627, ZNF138, BIRC6, ALMS1, ZNF91, ARID2, TRPM7, ARHGAP12, DDX6, DMXL2, CHD6, BRWD1, ZNF433, ZNF260, APPBP2,
SCAF8, MGA, HECTD1, STAM2, RP11-382A20.3, TOGARAM1, ZNF730, EPB41L5, ZNF148, DMXL1, ZNF253, ERCC6L2, ZNF564, TLK2, ZNF624, ZFP62, RANBP17, DICER1, ZNF681, RBAK, RBM12B, SYDE2, SENP6, ZFYVE16, TOP2B,
RPS6KB1, KLHL28, NRIP1, ZNF484, ZBED6, ZNF107, INTS2, ZNF510, ZNF12, ZNF708, ZNF572, MCM9, ZBTB37, ZNF24, UBR3, HELZ, ATXN7, DPY19L4, PTPN4, INPP4B, ZNF443, USP32, ZNF678, PEX13, RANBP2,
ATG2B, USP37, CEP350, AC092881.1, CREB1, HAPSTR1, BRIP1, ZNF217, KDM5B, CLTC, ZBTB1, LRBA, BAGE2, SIKE1, CCSER1, PPP6R3, ZDHHC20, ZNF525, DHX40, MATR3, TRIQK, TUBD1, MAP4K3, STAG1, CAND1,
USP34, NRAS, TRIM37, FANCM, CIPC, SACK1B, MIB1, CCNT2, ZNF782, PDIK1L, PGGT1B, SETX, ZNF14, LNX2, CSDE1, SF3B1, TSGA10, LMBR1, MON2, ZNF43, ZNF140, MARCHF7, HEATR6, VPS13B, SOCS4,
BCLAF1, PLCG2, NCOA3, SYTL2, RAB22A, ZNF518A, AP4E1, DCP2, MIER3, PLEKHF2, SIX4, ZBTB41, ZNF460, FNIP1, STYX, SLC35F5, FRYL, HERC1, EXOC6, SPPL2A, DNAJB14, ZNF761, SMG1P5, PRKAR1A, XIAP,
ZMYND11, NBEA, CCDC170, USP3, HACD3, ZNF252P, ZC3H11A, PPM1D, ARPP19, SPAST, UBR5, ZNF33A, PHLPP2, ZNF799, STX17, HIPK1, ZFP90, PARD6B, ZNF776, PLCB1, IREB2, GAPVD1, FAM106DP, CMTR2, TBK1,
WDR20, RP5-1049G16.4, NSD1, MBTD1, FEM1B, TET2, TMED8, MYO5C, OCLN, ZZZ3, COG3, STRBP, ELK4, ZNF808, ZNF322, MREG, PRR14L, RP11-556O9.4, PTBP3, ZBTB6, RNF139, RLIM, NMD3, USP15, BRCA2,
RIF1, ZFP1, FUBP1, GNA13, SAMD15, ZNF736, ZNF451, ZNF28, GPHRB, PATJ, ASB7, ADGRV1, ATR, ZNF84, CHD8, SUCO, ZNF654, ZNF184, SMIM14, VMP1, KMT5B, ZBTB24, BCAS2, NBN, RO60,
BLTP1, BMPR2, ZDHHC21, TPTE, UBN2, WDFY3, CCNT1, CPSF6, AP1G1, GABPB1, PSMD6, RP11-3K24.3, ZNF33B, ATMIN, DOP1A, MTX3, CCDC117, PPM1A, ZNF75D, ZNF92, FAM171B, ZNF141, SRBD1, THADA, THOC2,
SLC7A2, ZBTB11, PHF3, ZNF737, SNX4, KRABD5, RAB21, PPP1R15B, ZNF623, INO80D, HENMT1, DCDC2, DDX43, ZBTB33, CEP192, UBE4A, PRELID3B, PANK3, SYNJ2BP, AKAP11, WAPL, CLPX, VCPIP1, TANC2, ERBB4,
GAN, REST, ZNF267, GDAP2, ZNF124, STXBP3, PDS5A, B3GALNT1, SIN3A, HEATR5B, IDE, PCNX1, PAWR, EPC2, BTBD7, XRN1, SLC38A1, PHC3, PDS5B, SPTSSB, ARL5B, CEP15, ATP9A, DTNA, RAPGEF6

Transcription factor: ZNF254 (zinc finger protein 254)
